Organism: Mus musculus
Source: miEAA, miRWalk GO mature

microRNAs (3):
- mmu-miR-124-3p
- mmu-miR-181a-5p
- mmu-miR-31-5p

microRNA set: GO0060430 lung saccule development
